meiotic DNA double-strand break formation involved in reciprocal meiotic recombination
Schizosaccharomyces pombe, Gene Ontology annotations

The cell cycle process in which double-strand breaks are generated at defined hotspots throughout the genome during meiosis I resulting in meiotic recombination. Meiotic recombination is the cell cycle process in which double strand breaks are formed and repaired through a double Holliday junction intermediate.

Identifier: GO:0010780
Parent terms: is a meiotic DNA double-strand break formation; part of reciprocal meiotic recombination
Aspect: biological process
Evidence codes: EXP inferred from experiment; IMP mutant phenotype

Genes annotated directly (5):
- hop1 (synaptonemal complex-associated protein hop1): involved in, IMP PMID:31665745
- mde2 (protein Mde2): involved in, IMP PMID:16169489
- mug20 (protein mug20): involved in, EXP PMID:23395004
- rec25 (meiotic recombination protein Rec25): involved in, EXP PMID:23395004
- rec27 (meiotic recombination protein Rec27): involved in, EXP PMID:23395004
